myelodysplastic syndrome
Mus musculus, Alliance of Genome Resources disease annotations

A bone marrow cancer that is characterized by under production of white blood cells, red blood cells and platelets.

Identifier: DOID:0050908
Synonyms: dysmyelopoietic syndrome; dysmyelopoietic syndromes; hematopoetic myelodysplasia; hematopoetic myelodysplasias; MDS; myelodysplastic syndromes
Parent terms: is a syndrome; is a bone marrow cancer
Child terms with annotated genes: paroxysmal nocturnal hemoglobinuria (8); AMED syndrome (1); alpha-thalassemia myelodysplasia syndrome (1); Refractory Anemia (12)
Evidence codes: IEA electronic annotation; TAS traceable author statement

Associated genes (67):
- Gstm6 (glutathione S-transferase, mu 6): implicated via orthology, IEA based on GSTM1 (Hsa)
- Mefv (Mediterranean fever): implicated via orthology, IEA based on MEFV (Hsa)
- Srsf11 (serine and arginine-rich splicing factor 11): marker via orthology, IEA based on SRSF11 (Hsa)
- Ddx42 (DEAD box helicase 42): marker via orthology, IEA based on DDX42 (Hsa)
- Gstp2 (glutathione S-transferase, pi 2): implicated via orthology, IEA based on GSTP1 (Hsa)
- Xrcc1 (X-ray repair complementing 1): implicated via orthology, IEA based on XRCC1 (Hsa)
- Nras (Nras proto-oncogene, GTPase): implicated via orthology, IEA based on NRAS (Hsa)
- Samd9l (sterile alpha motif domain containing 9-like): implicated, TAS (Samd9l<tm1Homy>) PMID:24029230
- Fasl (Fas ligand): marker via orthology, IEA based on FASLG (Hsa)
- Cdkn1b (cyclin dependent kinase inhibitor 1B): implicated via orthology, IEA based on CDKN1B (Hsa)
- Crebbp (CREB binding protein): implicated, TAS (Crebbp<tm1Dli>) PMID:22198154
- Fcgr4 (Fc receptor, IgG, low affinity IV): implicated via orthology, IEA based on FCGR3A (Hsa)
- Hfe (homeostatic iron regulator): implicated via orthology, IEA based on HFE (Hsa)
- Macroh2a1 (macroH2A.1 histone): implicated, TAS (Macroh2a1<tm1.1Oxbo>) PMID:31439048
- Cdkn2a (cyclin dependent kinase inhibitor 2A): implicated via orthology, IEA based on CDKN2A (Hsa)
- Cflar (CASP8 and FADD-like apoptosis regulator): marker via orthology, IEA based on CFLAR (Hsa)
- Zfpm2 (zinc finger protein, multitype 2): implicated via orthology, IEA based on ZFPM2 (Hsa)
- Slc22a21 (solute carrier family 22 (organic cation transporter), member 21): marker via orthology, IEA based on SLC22A5 (Hsa)
- Tet2 (tet methylcytosine dioxygenase 2): implicated via orthology, IEA based on TET2 (Hsa), tet2 (Dre); IEA based on TET2 (Hsa)
- Kdm1a (lysine (K)-specific demethylase 1A): implicated via orthology, IEA based on kdm1a (Dre)
- Arpc1b (actin related protein 2/3 complex, subunit 1B): implicated via orthology, IEA based on ARPC1B (Hsa)
- Ezh2 (enhancer of zeste 2 polycomb repressive complex 2 subunit): implicated via orthology, IEA based on EZH2 (Hsa)
- Sf3b1 (splicing factor 3b, subunit 1): implicated via orthology, IEA based on HSH155 (Sce), SF3B1 (Hsa) | implicated, TAS (Sf3b1<tm1Hko>) PMID:25481243
- Mybl2 (Myb proto-oncogene like 2): implicated, TAS (Mybl2<tm1.1Jof>) PMID:22910183
- Gstt1 (glutathione S-transferase, theta 1): implicated via orthology, IEA based on GSTT1 (Hsa)
- Bap1 (Brca1 associated protein 1): implicated, TAS (Bap1<tm1.1Geno>) PMID:22878500
- Gstm1 (glutathione S-transferase, mu 1): implicated via orthology, IEA based on GSTM1 (Hsa)
- Gnb1 (guanine nucleotide binding protein (G protein), beta 1): implicated via orthology, IEA based on GNB1 (Hsa)
- Ercc2 (excision repair cross-complementing rodent repair deficiency, complementation group 2): implicated via orthology, IEA based on ERCC2 (Hsa)
- Rap1gap (Rap1 GTPase-activating protein): marker via orthology, IEA based on RAP1GAP (Hsa)
- Pramel13 (PRAME like 13): marker via orthology, IEA based on PRAME (Hsa)
- Fas (Fas cell surface death receptor): marker via orthology, IEA based on FAS (Hsa)
- Atg7 (autophagy related 7): implicated, TAS (Atg7<tm1Tchi>) PMID:21339326
- Zrsr2-ps1 (zinc finger (CCCH type), RNA binding motif and serine/arginine rich 2, pseudogene 1): implicated via orthology, IEA based on ZRSR2 (Hsa)
- Tnf (tumor necrosis factor): marker via orthology, IEA based on TNF (Hsa)
- Gstm3 (glutathione S-transferase, mu 3): implicated via orthology, IEA based on GSTM1 (Hsa)
- Cd40 (CD40 antigen): marker via orthology, IEA based on CD40 (Hsa)
- Etv6 (ets variant 6): implicated via orthology, IEA based on ETV6 (Hsa)
- Itgb3 (integrin beta 3): marker via orthology, IEA based on ITGB3 (Hsa)
- Sall4 (spalt like transcription factor 4): implicated via orthology, IEA based on SALL4 (Hsa)
- Trp53 (transformation related protein 53): implicated via orthology, IEA based on TP53 (Hsa)
- Csf3r (colony stimulating factor 3 receptor): marker via orthology, IEA based on CSF3R (Hsa) | implicated via orthology, IEA based on CSF3R (Hsa)
- Idh1 (isocitrate dehydrogenase 1 (NADP+), soluble): implicated via orthology, IEA based on IDH1 (Hsa)
- Cdkn2b (cyclin dependent kinase inhibitor 2B): implicated via orthology, IEA based on CDKN2A (Hsa); IEA based on CDKN2B (Hsa)
- Plcb1 (phospholipase C, beta 1): implicated via orthology, IEA based on PLCB1 (Hsa) | marker via orthology, IEA based on PLCB1 (Hsa)
- Gata1 (GATA binding protein 1): implicated, TAS (Gata1<tm1Mym>) PMID:9657742 | marker via orthology, IEA based on GATA1 (Hsa)
- Npm1 (nucleophosmin 1): implicated, TAS (Npm1<tm1Ppp>) PMID:16007073
- Gstp1 (glutathione S-transferase, pi 1): implicated via orthology, IEA based on GSTP1 (Hsa)
- Polg (polymerase (DNA directed), gamma): implicated, TAS (Polg<tm1Prol>) PMID:19734452
- Gstm2 (glutathione S-transferase, mu 2): implicated via orthology, IEA based on GSTM1 (Hsa)
- Prpf8 (pre-mRNA processing factor 8): implicated via orthology, IEA based on PRP8 (Sce)
- Gstp3 (glutathione S-transferase pi 3): implicated via orthology, IEA based on GSTP1 (Hsa)
- Gata2 (GATA binding protein 2): implicated via orthology, IEA based on GATA2 (Hsa) | marker via orthology, IEA based on GATA2 (Hsa)
- Rps14 (ribosomal protein S14): implicated via orthology, IEA based on rps14 (Dre)
- Egr1 (early growth response 1): implicated, TAS (Egr1<tm1Jmi>) PMID:17420284
- Zrsr2 (zinc finger (CCCH type), RNA binding motif and serine/arginine rich 2): implicated via orthology, IEA based on ZRSR2 (Hsa)
- Srsf2 (serine and arginine-rich splicing factor 2): implicated via orthology, IEA based on SRSF2 (Hsa) | implicated, TAS (Srsf2<tm1.1Oaw>) PMID:25965569
- Mtrr (5-methyltetrahydrofolate-homocysteine methyltransferase reductase): implicated via orthology, IEA based on MTRR (Hsa)
- Il1b (interleukin 1 beta): marker via orthology, IEA based on IL1B (Hsa)
- Asxl1 (ASXL transcriptional regulator 1): implicated via orthology, IEA based on ASXL1 (Hsa) | implicated, TAS (Tg(Vav1-Asxl1*Y588X)#Fcy) PMID:29113963; TAS (Asxl1<tm1.1Iaai>) PMID:24218140; TAS (Asxl1<tm1.1Mjxu>) PMID:24255920
- Tert (telomerase reverse transcriptase): marker via orthology, IEA based on TERT (Hsa)
- Mdm2 (MDM2 proto-oncogene): implicated via orthology, IEA based on MDM2 (Hsa)
- Bcl2l10 (Bcl2-like 10): implicated via orthology, IEA based on BCL2L10 (Hsa)
- Slc22a5 (solute carrier family 22 (organic cation transporter), member 5): marker via orthology, IEA based on SLC22A5 (Hsa)
- Dnmt3a (DNA methyltransferase 3A): implicated via orthology, IEA based on DNMT3A (Hsa)
- Gfi1 (growth factor independent 1 transcription repressor): implicated via orthology, IEA based on gfi1aa (Dre) | marker via orthology, IEA based on GFI1 (Hsa)
- Nqo1 (NAD(P)H dehydrogenase, quinone 1): implicated via orthology, IEA based on NQO1 (Hsa)

Further genes annotated to more specific terms (22):
Pus1, AI182371, Hc, Glrx5, Lars2, H2-Ab1, C3, Cxcr4, Yars2, Hspa9, Piga, Alas2, Hscb, Atrx, Trnt1, H2-Aa, Pigt, Calr, Adh5, Tbxas1, Slc25a38, Abcb7
